# increased histone H4-K5 acetylation at centromere outer repeat during vegetative growth

Organism: Schizosaccharomyces pombe
Source: PomBase single-locus phenotype annotations

A cellular process phenotype observed in the vegetative growth phase of the life cycle in which acetylation of lysine at position 5 of histone H4 in centromere outer repeat regions occurs to a greater extent than normal.

Genes whose perturbation gives this phenotype (1):
- clr4 (histone lysine H3-K9 methyltransferase (Suv39) Clr4): clr4delta (deletion, Chromatin immunoprecipitation experiment) PMID:23851719

Identifier: FYPO:0007308
Synonyms: increased histone H4-K5 acetylation at centromere otr during vegetative growth; increased histone H4-K5 acetylation at centromeric outer repeat region during vegetative growth; increased histone H4K5 acetylation at centromere outer repeat during vegetative growth
Parent terms: is a increased histone H4-K5 acetylation at centromere during vegetative growth
